Disease: isolated microphthalmia 7
Species: Homo sapiens
Database: GenCC gene-disease validity submissions
Identifier: MONDO:0013377

Genes (1):
- GDF3 (growth differentiation factor 3): limited (autosomal dominant, G2P)
